axonal fasciculation (GO:0007413)
Danio rerio, FishEnrichr library GO Biological Process GeneRIF

Set type: genes linked to the term through PubMed papers that mention both

Genes (12):
cdh2, sema3d, plxna3, robo3, ncam1b, robo2, cnr1, slit1a, cntn2, ncam1a, robo1, anos1a
